Organism: Homo sapiens
Source: GenCC gene-disease validity submissions

Genes (1):
- DMXL2 (Dmx like 2): limited (autosomal dominant, Ambry Genetics); limited (unknown, Labcorp Genetics (formerly Invitae)) PMID:27657680; limited (autosomal dominant, Laboratory for Molecular Medicine)

Disease: hearing loss, autosomal dominant 71
Identifier: MONDO:0033258
